Organism: Danio rerio
Source: Alliance of Genome Resources disease annotations
Evidence codes: IEA electronic annotation

Associated genes (1):
- dhdds (dehydrodolichyl diphosphate synthase): implicated via orthology, IEA based on DHDDS (Hsa)

Disease: developmental delay and seizures with or without movement abnormalities
A syndromic intellectual disability characterized by global developmental delay, variable intellectual disability, and early-onset seizures with a myoclonic component that has material basis in heterozygous mutation in the DHDDS gene on chromosome 1p36.
Identifier: DOID:0080473
Synonyms: DEDSM
Parent terms: is a autosomal dominant disease; is a syndromic intellectual disability; is a epilepsy
